# Charcot-Marie-Tooth disease axonal type 2X

Organism: Rattus norvegicus
Source: Rat Genome Database disease ontology annotations
Evidence codes: ISO sequence orthology

A Charcot-Marie-Tooth disease type 2 that has material basis in homozygous or compound heterozygous mutation in the SPG11 gene on chromosome 15q21.

Genes annotated directly (1):
- Spg11 (SPG11 vesicle trafficking associated, spatacsin): ISO from OMIM; ISO from ClinVar PMID:16199547

Identifier: DOID:0110176
Synonyms: Charcot-Marie-Tooth disease, autosomal recessive, type 2X; Charcot-Marie-Tooth disease, axonal, autosomal recessive, type 2X; CHARCOT-MARIE-TOOTH NEUROPATHY, TYPE 2X; CMT2X
Parent terms: is a Charcot-Marie-Tooth disease type 2; is a autosomal recessive disease
